cell-substrate junction
Homo sapiens, Harmonizome dataset GO Cellular Component Annotations 2025

A cell junction that forms a connection between a cell and the extracellular matrix. (Gene Ontology, GO_0030055)

Link: http://amigo.geneontology.org/amigo/term/GO:0030055
Set type: cellular component
Association: gene-cellular component associations from curated gene annotations
Measurement: association by literature curation

Genes (396):
ABCB4, ACTC1, ACTG1, ACTN1, ACTN2, ACTN3, ACTN4, ACTR2, ACTR3, ADAM10, ADAM17, ADAM9, ADD1, ADGRB1, ADGRE5, AFAP1, AHNAK, AIF1L, AKAP12, ALCAM, ALKBH6, ALOX15B, ANXA1, ANXA5, ANXA6,
ARF1, ARF6, ARHGAP22, ARHGAP24, ARHGEF2, ARHGEF7, ARL14EP, ARMC5, ARPC1B, ARPC2, ARPC3, ARPC5, ARPC5L, ASAP3, ATP6V0A2, ATP6V0C, AVIL, B2M, BCAR1, BCAR3, BSG, C1D, CALR, CAP1, CAPN1,
CAPN2, CAPN5, CASK, CASS4, CAV1, CAV2, CAV3, CD151, CD44, CD46, CD59, CD81, CD9, CD99, CD99L2, CDC42, CDC42EP1, CDH13, CDH2, CFH, CHORDC1, CLASP1, CLASP2, CLTC, CNN1,
CNN2, CNN3, COL17A1, CORO1B, CORO1C, CORO2B, CPNE3, CSPG4, CSRP1, CSRP2, CTNNA1, CTNNB1, CTTN, CYFIP1, DAB2, DAG1, DDR2, DLC1, DMD, DND1, DNM2, DOCK7, DPP4, DST, EFNB2,
EFS, EGFR, EHD3, ENAH, ENG, EPB41L2, EPHA2, EPPK1, ERBIN, EVL, EZR, FAM107A, FAT1, FBLIM1, FBLN7, FERMT1, FERMT2, FERMT3, FES, FGFR3, FHL2, FLNA, FLNB, FLNC, FLOT1,
FLOT2, FLRT1, FLRT2, FLT1, FOCAD, FZD1, FZD2, G3BP1, GDI2, GFRAL, GIT1, GIT2, GJA1, GLMN, GLYAT, GNA12, GNA13, GNB2, GRB7, GSN, HACD3, HCK, HMCN1, HMGA1, HNRNPK,
HSP90B1, HSPA1A, HSPA1B, HSPA5, HSPA8, HSPA9, HSPB1, HSPG2, HYOU1, ICAM1, IGF2R, IL16, IL33R, ILK, IQGAP1, IRF2, ITGA1, ITGA11, ITGA2, ITGA3, ITGA4, ITGA5, ITGA6, ITGA8, ITGAV,
ITGB1, ITGB1BP1, ITGB2, ITGB3, ITGB4, ITGB5, ITGB6, ITGB7, ITGB8, ITGBL1, JAK1, JAK2, JUP, KIF23, KLF11, L1CAM, LAMTOR3, LAP3, LASP1, LAYN, LIMA1, LIMD1, LIMS1, LIMS2, LMLN,
LMO7, LPP, LPXN, MAP2K1, MAP2K2, MAP4K4, MAPK1, MAPK3, MAPRE1, MAPRE2, MARCKS, MCAM, MDC1, MISP, MMP12, MMP14, MPRIP, MPZL1, MRC2, MSN, MYH9, NCKAP1, NCSTN, NECTIN2, NEDD9,
NEXN, NFASC, NHERF2, NME2, NOL6, NPM1, NRAS, NRP1, NUMB, P4HB, PABPC1, PACSIN2, PAK4, PALLD, PARVA, PARVB, PARVG, PCBP2, PDCD6IP, PDGFRB, PDIA3, PDLIM1, PDLIM7, PEAK1, PEAK3,
PFN1, PGM5, PHLDB2, PI4KA, PIP5K1A, PIP5K1C, PKN2, PLAU, PLAUR, PLEC, POTEF, PPFIA1, PPFIBP1, PPIA, PPIB, PPP1CB, PPP1CC, PPP1R12A, PRAG1, PRKAR2A, PROCR, PTK2, PTK2B, PTK7, PTPRA,
PTPRC, PVR, PXDN, RAB10, RAB21, RAC2, RALA, RDX, REXO2, RHOA, RHOB, RHOG, RNASE1, RND3, RPL10A, RPL12, RPL13A, RPL18, RPL19, RPL22, RPL23, RPL27, RPL3, RPL30, RPL31,
RPL37A, RPL38, RPL4, RPL5, RPL6, RPL7, RPL7A, RPL8, RPL9, RPLP0, RPLP1, RPLP2, RPS10, RPS11, RPS13, RPS14, RPS15, RPS16, RPS17, RPS18, RPS19, RPS2, RPS29, RPS3, RPS3A,
RPS4X, RPS5, RPS7, RPS8, RPS9, RRAS, RRAS2, RSU1, S100A7, SCARB2, SCARF2, SENP1, SHROOM4, SLC4A2, SLC6A4, SLC9A1, SLC9A5, SMPX, SNAP23, SNTB1, SNTB2, SORBS1, SORBS3, SPRY4, SRC,
SRCIN1, SRP68, STX16, SVIL, SYNE2, SYNPO2, TADA1, TES, TGFB1I1, TGM2, THSD1, THY1, TLE2, TLN1, TLN2, TM4SF20, TNFSF13B, TNNC1, TNS1, TNS2, TNS3, TNS4, TOX4, TPM4, TRIOBP,
TRIP6, TRPV4, TSPAN4, TSPAN9, TWF1, UBOX5, UNC13D, USP33, VASP, VCL, VIM, VPS72, XIRP1, XIRP2, YES1, YWHAB, YWHAE, YWHAG, YWHAQ, YWHAZ, ZYX
